Organism: Homo sapiens
Source: Harmonizome dataset Reactome Pathways 2024
Set type: pathway
Association: protein-pathway associations from curated pathways
Measurement: association by literature curation

Genes (14):
- AMER1 (APC membrane recruitment protein 1)
- APC (APC regulator of Wnt signaling pathway)
- AXIN1 (axin 1)
- CSNK1A1 (casein kinase 1 alpha 1)
- GSK3B (glycogen synthase kinase 3 beta)
- PPP2CA (protein phosphatase 2 catalytic subunit alpha)
- PPP2CB (protein phosphatase 2 catalytic subunit beta)
- PPP2R1A (protein phosphatase 2 scaffold subunit Aalpha)
- PPP2R1B (protein phosphatase 2 scaffold subunit Abeta)
- PPP2R5A (protein phosphatase 2 regulatory subunit B'alpha)
- PPP2R5B (protein phosphatase 2 regulatory subunit B'beta)
- PPP2R5C (protein phosphatase 2 regulatory subunit B'gamma)
- PPP2R5D (protein phosphatase 2 regulatory subunit B'delta)
- PPP2R5E (protein phosphatase 2 regulatory subunit B'epsilon)

Gene set: Truncations of AMER1 destabilize the destruction complex
Link: https://reactome.org/PathwayBrowser/#/R-HSA-5467348
